Pathway: phosphatidylethanolamine biosynthesis II
Species: Homo sapiens
Database: HumanCyc, ConsensusPathDB

Genes (7):
CEPT1, CHKB, CPT1B, ETNK1, ETNK2, PCYT2, SELENOI
